# Prostate_Liu09_27genes

Organism: Homo sapiens
Source: GeneSigDB
Tissue: Prostate
Study organism: Human
Platform: Custom cDNA Array
Source paper: PMID 19207613, table11

Table 1 Summary of genes differentially expressed in DU145 and PC-3 after treatment with pigment epithelium-derived factor

Genes (21):
- AC008810.1
- AC104304.1
- ADGRB2 (adhesion G protein-coupled receptor B2)
- AP2M1 (adaptor related protein complex 2 subunit mu 1)
- BRCA2 (BRCA2 DNA repair associated)
- CACNA2D1 (calcium voltage-gated channel auxiliary subunit alpha2delta 1)
- DOCK7 (dedicator of cytokinesis 7)
- EPAS1 (endothelial PAS domain protein 1)
- FGF3 (fibroblast growth factor 3)
- GADD45A (growth arrest and DNA damage inducible alpha)
- GBX2 (gastrulation brain homeobox 2)
- GNA13 (G protein subunit alpha 13)
- HSD17B3 (hydroxysteroid 17-beta dehydrogenase 3)
- INPP4A (inositol polyphosphate-4-phosphatase type I A)
- NCOA2 (nuclear receptor coactivator 2)
- NRP1 (neuropilin 1)
- PTPN11 (protein tyrosine phosphatase non-receptor type 11)
- SLC26A2 (solute carrier family 26 member 2)
- STC2 (stanniocalcin 2)
- WDR19 (WD repeat domain 19)
- ZCCHC3 (zinc finger CCHC-type containing 3)
